microRNA set: T cell proliferation involved in immune response (GO:0002309)
Species: Mus musculus
Database: miEAA, GO Annotations indirect mature

microRNAs (6):
mmu-miR-138-5p, mmu-miR-1a-3p, mmu-miR-3097-3p, mmu-miR-329-3p, mmu-miR-362-3p, mmu-miR-717
